Organism: Mus musculus
Source: Mouse Genome Informatics, Mammalian Phenotype annotations of single-gene genotypes

Genes whose perturbation gives this phenotype (67):
- Abcb1a (ATP-binding cassette, sub-family B member 1A): Abcb1a<tm1Bor>/Abcb1a<tm1Bor> PMID:9820555
- Ash1l (ASH1 like histone lysine methyltransferase): Ash1l<Tn(pb-Act-RFP)1.AF0-180T25Zhu>/Ash1l<Tn(pb-Act-RFP)1.AF0-180T25Zhu> PMID:24012418
- B4galt1 (UDP-Gal:betaGlcNAc beta 1,4- galactosyltransferase, polypeptide 1): B4galt1<tm1Yiw>/B4galt1<tm1Yiw> PMID:17255313
- Bbx (bobby sox HMG box containing): Bbx<tm1a(EUCOMM)Wtsi>/Bbx<tm1a(EUCOMM)Wtsi> PMID:24652767
- Bcl2l11 (BCL2 like 11): Bcl2l11<tm1.1Ast>/Bcl2l11<tm1.1Ast> PMID:10576740; Bcl2l11<tm1.1Ast>/Bcl2l11<+> PMID:10576740
- Birc3 (baculoviral IAP repeat-containing 3): Birc3<tm1Jda>/Birc3<tm1Jda> PMID:21048983
- Cd81 (CD81 antigen): Cd81<tm1Geha>/Cd81<tm1Geha> PMID:9380722
- Ch25h (cholesterol 25-hydroxylase): Ch25h<tm1Rus>/Ch25h<tm1Rus> PMID:19805370
- Cyld (CYLD lysine 63 deubiquitinase): Cyld<tm1.1Awai>/Cyld<tm1.1Awai> PMID:17923499
- Efs (embryonal Fyn-associated substrate): Efs<tm1Kale>/Efs<tm1Kale> PMID:16314525; Efs<tm1Kale>/Efs<+> PMID:16314525
- Fas (Fas cell surface death receptor): Fas<lpr>/Fas<lpr>; Fas<lpr>/Fas<lpr> PMID:11737079
- Fasl (Fas ligand): Fasl<gld>/Fasl<gld> PMID:6693832; Fasl<tm1.1Ast>/Fasl<tm1.1Ast> PMID:19794494
- Fcgr2b (Fc receptor, IgG, low affinity IIb): Fcgr2b<tm1Ttk>/Fcgr2b<tm1Ttk> PMID:8552190
- Fgl2 (fibrinogen-like protein 2): Fgl2<tm1Pam>/Fgl2<tm1Pam> PMID:18097026
- Gm40600 (predicted gene, 40600): Gm40600<em1Cya>/Gm40600<em1Cya> PMID:33987830
- Gnai2 (G protein subunit alpha i2): Gnai2<tm1Lbi>/Gnai2<tm1Lbi> PMID:8613481
- Gpr132 (G protein-coupled receptor 132): Gpr132<tm1Witt>/Gpr132<tm1Witt> PMID:11371358
- Hmgn5 (high-mobility group nucleosome binding domain 5): Hmgn5<tm1.2Mbus>/Hmgn5<tm1.2Mbus> PMID:23620591; Hmgn5<tm1.2Mbus>/Y PMID:23620591
- Ifih1 (interferon induced with helicase C domain 1): Ifih1<Rgsc422>/Ifih1<+> PMID:24530055
- Igh (immunoglobulin heavy chain complex): Igh<deltaD>/Igh<deltaD> PMID:15699070; Igh<tm4Cog>/Igh<+> PMID:15879114
- Ighd (immunoglobulin heavy constant delta): Ighd<tm1Lam>/Ighd<tm1Lam> PMID:8446604
- Ighm (immunoglobulin heavy constant mu): Ighm<tm1Che>/Ighm<tm1Che> PMID:9590224
- Il13ra1 (interleukin 13 receptor, alpha 1): Il13ra1<tm1Twy>/Y PMID:18066066
- Il13ra2 (interleukin 13 receptor, alpha 2): Il13ra2<tm1Gru>/Il13ra2<tm1Gru> PMID:12642602
- Il2 (interleukin 2): Il2<tm1Hor>/Il2<tm1Hor> PMID:8402910
- Il2ra (interleukin 2 receptor, alpha chain): Il2ra<tm1Dw>/Il2ra<tm1Dw> PMID:7584142
- Il4 (interleukin 4): Il4<tm1Nnt>/Il4<tm1Nnt> PMID:8906833
- Il6st (interleukin 6 signal transducer): Il6st<tm1Thir>/Il6st<tm1Thir> PMID:12370259
- Inca1 (inhibitor of CDK, cyclin A1 interacting protein 1): Inca1<tm1Cmt>/Inca1<tm1Cmt> PMID:21540187
- Itgb2 (integrin beta 2): Itgb2<tm2Bay>/Itgb2<tm2Bay> PMID:9653089
- Jak1 (Janus kinase 1): Jak1<M1Mhda>/Jak1<+> PMID:23791841
- Jchain (immunoglobulin joining chain): Jchain<tm3Tl>/Jchain<tm3Tl> PMID:10395687; Jchain<tm3Tl>/Jchain<+> PMID:10395687; Jchain<tm1Tl>/Jchain<tm1Tl> PMID:11535625; 1 more
- Lyn (Lyn proto-oncogene, Src family tyrosine kinase): Lyn<tm1Tya>/Lyn<tm1Tya> PMID:7584145; Lyn<tm1Ard>/Lyn<tm1Ard> PMID:20512127; Lyn<tm1Sor>/Lyn<tm1Sor> PMID:19150426; 1 more
- Man2a1 (mannosidase 2, alpha 1): Man2a1<tm1Jxm>/Man2a1<tm1Jxm> PMID:11158608
- Mir150 (microRNA 150): Mir150<tm1Rsky>/Mir150<tm1Rsky> PMID:17923094
- Myd88 (myeloid differentiation primary response gene 88): Myd88<tm1Aki>/Myd88<tm1Aki> PMID:23334413
- Nfatc1 (nuclear factor of activated T cells, cytoplasmic, calcineurin dependent 1): Nfatc1<tm1Glm>/Nfatc1<tm2Glm> PMID:9462518
- Nfkbia (nuclear factor of kappa light polypeptide gene enhancer in B cells inhibitor, alpha): Nfkbia<tm1Fey>/Nfkbia<tm1Fey> PMID:11067893
- Nipal3 (NIPA-like domain containing 3): Nipal3<tm1Pbfd>/Nipal3<tm1Pbfd> PMID:19738379
- Nlrp6 (NLR family, pyrin domain containing 6): Nlrp6<tm1Flv>/Nlrp6<tm1Flv> PMID:21565393
- Npy1r (neuropeptide Y receptor Y1): Npy1r<tm1.1Wpg>/Npy1r<tm1.1Wpg> PMID:16330815
- Otud7b (OTU domain containing 7B): Otud7b<tm1Dgen>/Otud7b<tm1Dgen> PMID:23334419
- Pdcd1 (programmed cell death 1): Pdcd1<tm1Hon>/Pdcd1<tm1Hon> PMID:9796923; Pdcd1<tm1Hon>/Pdcd1<tm1Hon> PMID:25964334
- Pigr (polymeric immunoglobulin receptor): Pigr<tm1Fejo>/Pigr<tm1Fejo> PMID:10510081; Pigr<tm1Rast>/Pigr<tm1Rast> PMID:12594279; Pigr<tm1Ohw>/Pigr<tm1Ohw> PMID:10553061; 2 more
- Pik3c2a (phosphatidylinositol-4-phosphate 3-kinase catalytic subunit type 2 alpha): Pik3c2a<Gt(OST288105)Lex>/Pik3c2a<Gt(OST288105)Lex> PMID:20974805
- Pld4 (phospholipase D family member 4): Pld4<thss>/Pld4<thss> PMID:30679154
- Prkcd (protein kinase C, delta): Prkcd<tm1Kin>/Prkcd<tm1Kin> PMID:11976687; Prkcd<tm1Qxu>/Prkcd<tm1Qxu> PMID:11976686
- Ptpn6 (protein tyrosine phosphatase, non-receptor type 6): Ptpn6<me>/Ptpn6<me> PMID:1184950
- Ptprc (protein tyrosine phosphatase receptor type C): Ptprc<tm1Weis>/Ptprc<tm1Weis> PMID:11163182
- Pycard (PYD and CARD domain containing): Pycard<tm1Flv>/Pycard<tm1Flv> PMID:21565393
- Rasgrp1 (RAS guanyl releasing protein 1): Rasgrp1<m1Btlr>/Rasgrp1<m1Btlr>
- Reg3g (regenerating islet-derived 3 gamma): Reg3g<tm1.1Lvh>/Reg3g<tm1.1Lvh> PMID:21998396
- Rel (Rel proto-oncogene, NFKB subunit): Rel<tm1Brv>/Rel<tm1Brv> PMID:9529314
- Rgs13 (regulator of G-protein signaling 13): Rgs13<tm1.1Jhk>/Rgs13<tm1.1Jhk> PMID:23533672
- Scgb1a1 (secretoglobin, family 1A, member 1): Scgb1a1<tm1Abm>/Scgb1a1<tm1Abm> PMID:10470078; Scgb1a1<tm1Abm>/Scgb1a1<+> PMID:10470078
- Spta1 (spectrin alpha, erythrocytic 1): Spta1<sph-ha>/Spta1<sph-ha> PMID:8355480
- Stat6 (signal transducer and activator of transcription 6): Stat6<tm1Aki>/Stat6<tm1Aki> PMID:8602263
- Tank (TRAF family member-associated Nf-kappa B activator): Tank<tm1Aki>/Tank<tm1Aki> PMID:19668221
- Tbk1 (TANK-binding kinase 1): Tbk1<tm1.1Lex>/Tbk1<tm1.1Lex> PMID:20651301
- Timd4 (T cell immunoglobulin and mucin domain containing 4): Timd4<tm1Kuch>/Timd4<tm1Kuch> PMID:20368430
- Tnfrsf9 (tumor necrosis factor receptor superfamily, member 9): Tnfrsf9<tm1Byk>/Tnfrsf9<tm1Byk> PMID:12752681
- Tnip1 (TNFAIP3 interacting protein 1): Tnip1<tm1.1Pcoh>/Tnip1<tm1.1Pcoh> PMID:21606507; Tnip1<Gt(E059E05)Wrst>/Tnip1<Gt(E059E05)Wrst> PMID:22011580; Tnip1<m1Btlr>/Tnip1<m1Btlr>
- Vsir (V-set immunoregulatory receptor): Vsir<tm1Lex>/Vsir<tm1Lex> PMID:25964334
- Was (Wiskott-Aldrich syndrome): Was<tm1Sbs>/Was<tm1Sbs> PMID:22079330; Was<tm1Sbs>/Was<tm1Sbs> PMID:22302739; Was<tm1Sbs>/Y PMID:22302739
- Wipf1 (WAS/WASL interacting protein family, member 1): Wipf1<tm1Geha>/Wipf1<tm1Geha> PMID:17086554
- Zc3h12a (zinc finger CCCH type containing 12A): Zc3h12a<tm1Aki>/Zc3h12a<tm1Aki> PMID:19322177
- Zc3h12c (zinc finger CCCH type containing 12C): Zc3h12c<tm2d(EUCOMM)Hmgu>/Zc3h12c<tm2d(EUCOMM)Hmgu> PMID:31126966

Phenotype: increased IgA level
greater than normal immunoglobulin class A level
Identifier: MP:0002495
Parent terms: is a increased immunoglobulin level; is a abnormal IgA level
